Organism: Arabidopsis thaliana
Source: Gene Ontology annotations
Aspect: biological process
Evidence codes: IBA biological aspect of ancestor; IEA electronic annotation; IGI genetic interaction; IMP mutant phenotype; TAS traceable author statement

Genes annotated directly (42):
- CAL (K-box region and MADS-box transcription factor family protein): acts upstream of or within, TAS PMID:10648231
- FPF1 (flowering promoting factor 1): acts upstream of or within, IMP PMID:9286110
- VGT1 (vacuolar glucose transporter 1): acts upstream of or within, IMP PMID:17284600
- TSF (PEBP (phosphatidylethanolamine-binding protein) family protein): acts upstream of or within, IMP PMID:15618421
- FPA (RNA binding protein): acts upstream of or within, IMP PMID:11402170
- NPY3 (Phototropic-responsive NPH3 family protein): involved in, IMP PMID:24395791; IBA
- AGL20 (AGAMOUS-like 20): acts upstream of or within, IMP PMID:10834834; IMP PMID:11123798
- SPL3 (squamosa promoter binding protein-like 3): acts upstream of or within, IMP PMID:9301089
- PHP (PLANT HOMOLOGOUS TO PARAFIBROMIN): acts upstream of or within, IMP PMID:20463090
- J3 (DNAJ homologue 3): acts upstream of or within, IMP PMID:21343416
- FKF1 (flavin-binding, kelch repeat, f box 1): acts upstream of or within, IMP PMID:10847687
- ARF2 (auxin response factor 2): acts upstream of or within, IMP PMID:16176952
- FWA (FLOWERING WAGENINGEN): acts upstream of or within, IMP PMID:9401118
- FT (PEBP (phosphatidylethanolamine-binding protein) family protein): acts upstream of or within, IMP PMID:10583960; IMP PMID:10583961
- ESD4 (Cysteine proteinases superfamily protein): acts upstream of or within, IMP PMID:14507998
- FD (Basic-leucine zipper (bZIP) transcription factor family protein): acts upstream of or within, IMP PMID:1896021
- NPY4 (Phototropic-responsive NPH3 family protein): involved in, IBA
- NPY5 (Phototropic-responsive NPH3 family protein): involved in, IMP PMID:24395791; IBA
- CPD (Cytochrome P450 superfamily protein): acts upstream of or within, IGI with LD PMID:17611230
- CIB5 (cryptochrome-interacting basic-helix-loop-helix 5): acts upstream of or within, IGI with CIB1 PMID:18988809
- ENP (Phototropic-responsive NPH3 family protein): acts upstream of or within, IGI with YUC1, YUC4 PMID:18000043 | involved in, IMP PMID:24395791
- WNK8 (with no lysine (K) kinase 8): acts upstream of or within, IMP PMID:20149132
- AT1G14170 (RNA-binding KH domain-containing protein): involved in, IEA
- AGL28 (AGAMOUS-like 28): involved in, IMP PMID:16899218
- CUL3 (cullin 3): acts upstream of or within, IMP PMID:15659098
- PCFS4 (PCF11P-similar protein 4): acts upstream of or within, IMP PMID:18298670
- BRI1 (Leucine-rich receptor-like protein kinase family protein): acts upstream of or within, IGI with LD PMID:17611230
- AGAL2 (alpha-galactosidase 2): acts upstream of or within, IMP PMID:16845526
- EDM2 (ENHANCED DOWNY MILDEW 2): acts upstream of or within, IMP PMID:20149132 | involved in, IMP PMID:23609044
- CIB1 (cryptochrome-interacting basic-helix-loop-helix 1): acts upstream of or within, IMP PMID:18988809
- AT1G22610 (C2 calcium/lipid-binding plant phosphoribosyltransferase family protein): involved in, IMP PMID:29259105
- PGI1 (phosphoglucose isomerase 1): acts upstream of or within, IMP PMID:10806248
- CRY2 (cryptochrome 2): acts upstream of or within, IMP PMID:17259260
- AT5G15270 (RNA-binding KH domain-containing protein): involved in, IEA
- HEN4 (RNA-binding KH domain-containing protein): involved in, IMP PMID:15310842; IEA
- FLK (RNA-binding KH domain-containing protein): acts upstream of or within, IMP PMID:15310842 | involved in, IEA
- AGL8 (AGAMOUS-like 8): acts upstream of or within, TAS PMID:16155177 | involved in, IMP PMID:28586421
- AGL6 (AGAMOUS-like 6): acts upstream of or within, IMP PMID:21175890
- QKY (C2 calcium/lipid-binding plant phosphoribosyltransferase family protein): acts upstream of or within, IMP PMID:29259105
- PFT1 (phytochrome and flowering time regulatory protein (PFT1)): acts upstream of or within, IMP PMID:21985558
- FTIP1 (C2 calcium/lipid-binding plant phosphoribosyltransferase family protein): involved in, IMP PMID:22529749; IMP PMID:29259105
- ACLA-1 (ATP-citrate lyase A-1): acts upstream of or within, IMP PMID:15608338

GO term: positive regulation of flower development
Any process that activates or increases the frequency, rate or extent of flower development.
Identifier: GO:0009911
Synonyms: up regulation of flower development; up-regulation of flower development; upregulation of flower development
Parent terms: is a regulation of flower development; is a positive regulation of post-embryonic development; is a positive regulation of reproductive process
Regulates: positively regulates flower development
